Brain dopamine-serotonin vesicular transport disease
Homo sapiens, Orphanet rare diseases and associated genes

A rare infantile-onset neurometabolic disease characterized by dystonia, parkinsonism, nonambulation, autonomic dysfunction, developmental delay and mood disturbances.

Identifier: ORPHA:352649
Parent terms: is a Disorder of neurotransmitter metabolism and transport; is a Neurometabolic disease; is a Persistent combined dystonia; is a Rare syndromic intellectual disability without multiple congenital anomalies/dysmorphic syndrome

Associated genes (1):
- SLC18A2 (solute carrier family 18 member A2): disease-causing germline mutation(s) (loss of function), PMID:23363473
